# negative regulation of dephosphorylation

Organism: Gallus gallus
Source: Gene Ontology annotations
Aspect: biological process
Evidence codes: IEA electronic annotation

Any process the stops, prevents, or reduces the frequency, rate or extent of removal of phosphate groups from a molecule.

Genes annotated directly (1):
- INPP5K (inositol polyphosphate-5-phosphatase K): involved in, IEA

Further genes annotated to more specific terms (1):
CHP1

Identifier: GO:0035305
Synonyms: down regulation of dephosphorylation; down-regulation of dephosphorylation; downregulation of dephosphorylation
Parent terms: is a regulation of dephosphorylation; is a negative regulation of phosphate metabolic process
Regulates: negatively regulates dephosphorylation
Child terms with annotated genes: negative regulation of phosphatase activity (1)
